negative regulation of cholesterol storage
Canis lupus familiaris, Gene Ontology annotations

Any process that decreases the rate or extent of cholesterol storage. Cholesterol storage is the accumulation and maintenance in cells or tissues of cholesterol, cholest-5-en-3 beta-ol, the principal sterol of vertebrates and the precursor of many steroids, including bile acids and steroid hormones.

Identifier: GO:0010887
Parent terms: is a regulation of cholesterol storage; is a negative regulation of lipid storage
Regulates: negatively regulates cholesterol storage
Aspect: biological process
Evidence codes: IBA biological aspect of ancestor; IEA electronic annotation

Genes annotated directly (2):
- TTC39B (tetratricopeptide repeat domain 39B): involved in, IBA; IEA
- TTC39D (tetratricopeptide repeat domain 39D): involved in, IBA; IEA

Genes annotated directly: involved in, IEA (4):
- PPARA (peroxisome proliferator activated receptor alpha)
- NR1H2 (nuclear receptor subfamily 1 group H member 2)
- PPARD (peroxisome proliferator activated receptor delta)
- PPARG (peroxisome proliferator activated receptor gamma)
